Organism: Arabidopsis thaliana
Source: Gene Ontology annotations
Aspect: molecular function
Evidence codes: IEA electronic annotation; IPI physical interaction

Genes annotated directly (58):
- ABI1 (Protein phosphatase 2C family protein): enables, IPI with KIN10 PMID:24179127
- ADK2: enables, IPI with KIN11 PMID:24498147
- AN (NAD(P)-binding Rossmann-fold superfamily protein): enables, IPI with AT1G73450 PMID:30404821
- AT1G06700: enables, IPI with AT1G48210 (occurs in cytoplasm) PMID:35388459; IEA
- AT1G19200: enables, IPI with KIN11 PMID:24600465; IPI with KIN10 PMID:24600465
- AT1G22160 (senescence-associated family protein (DUF581)): enables, IPI with KIN11 PMID:24600465; IPI with KIN10 PMID:24600465
- AT1G48210: enables, IPI with AT1G06700 (occurs in cytoplasm) PMID:35388459; IEA
- AT1G74940: enables, IPI with KIN11 PMID:24600465; IPI with KIN10 PMID:24600465
- AT1G78020 (senescence-associated family protein, putative (DUF581)): enables, IPI with KIN11 PMID:24600465; IPI with KIN10 PMID:24600465
- AT2G41870 (Remorin family protein): enables, IPI with KIN11 PMID:25289013
- AT2G41970: enables, IPI with PTI1-4 (occurs in cytoplasm) PMID:35388459; IPI with AT3G62220 (occurs in cytoplasm) PMID:35388459; IEA
- AT2G43230: enables, IPI with AT3G59350 (occurs in cytoplasm) PMID:35388459; IEA
- AT2G44670 (senescence-associated family protein (DUF581)): enables, IPI with KIN11 PMID:24600465; IPI with KIN10 PMID:24600465
- AT3G17410: enables, IPI with PTI1-4 (occurs in cytoplasm) PMID:35388459; IEA
- AT3G57540 (Remorin family protein): enables, IPI with KIN11 PMID:25289013
- AT3G59350: enables, IPI with AT2G43230 (occurs in cytoplasm) PMID:35388459; IEA
- AT3G62220: enables, IPI with AT2G41970 (occurs in cytoplasm) PMID:35388459; IEA
- AT3G63210 (mediator of aba-regulated dormancy protein (DUF581)): enables, IPI with KIN11 PMID:24600465; IPI with KIN10 PMID:24600465; IPI with KIN11 PMID:24901469; IPI with KIN10 PMID:24901469
- AT4G00270 (DNA-binding storekeeper protein-related transcriptional regulator): enables, IPI with KIN11 PMID:24901469; IPI with KIN10 PMID:24901469; IPI with KIN11 PMID:29192025; IPI with KIN10 PMID:29192025
- AT4G17670 (senescence-associated family protein (DUF581)): enables, IPI with KIN11 PMID:24600465; IPI with KIN10 PMID:24600465
- AT4G39795 (hypothetical protein (DUF581)): enables, IPI with KIN11 PMID:24600465; IPI with KIN10 PMID:24600465
- AT5G11460 (hypothetical protein (DUF581)): enables, IPI with KIN11 PMID:24600465; IPI with KIN10 PMID:24600465
- AT5G47060 (hypothetical protein (DUF581)): enables, IPI with KIN11 PMID:24600465; IPI with KIN10 PMID:24600465
- AT5G65040 (senescence-associated family protein (DUF581)): enables, IPI with KIN11 PMID:24600465; IPI with KIN10 PMID:24600465
- ATAF1 (NAC (No Apical Meristem) domain transcriptional regulator superfamily protein): enables, IPI with KIN11; IPI with KIN10
- BZO2H3 (bZIP transcription factor family protein): enables, IPI with KIN10 PMID:26263501
- CBL1 (calcineurin B-like protein 1): enables, IPI with PI-4KBETA1 PMID:16567499; IEA
- CBL2 (calcineurin B-like protein 2): enables, IPI with SR1 PMID:25058458; IEA
- CBL3 (calcineurin B-like 3): enables, IPI with SR1 PMID:25058458; IEA
- CBL9 (calcineurin B-like protein 9): enables, IPI with SR1 PMID:25058458; IEA
- CDC20.1 (Transducin family protein / WD-40 repeat family protein): enables, IPI with AT5G05510 PMID:21687678; IEA
- CDC20.2 (Transducin family protein / WD-40 repeat family protein): enables, IPI with AT5G05510 PMID:21687678; IEA
- CDC20.5 (cell division cycle 20.2, cofactor of APC complex-like protein): enables, IPI with AT5G05510 PMID:21687678; IEA
- CDKE;1: enables, IPI with KIN10 PMID:23229550
- EIN3 (Ethylene insensitive 3 family protein): enables, IPI with KIN10 PMID:28600557
- ESD4 (Cysteine proteinases superfamily protein): enables, IPI with KIN10 PMID:20855607
- FUS3 (AP2/B3-like transcriptional factor family protein): enables, IPI with KIN10 PMID:22026387
- HK2: enables, IPI with AT1G26270 PMID:18642946
- IPK2BETA: enables, IPI with KIN11 PMID:29216370; IPI with KIN10 PMID:29216370
- KIN10: enables, IPI with ATAF1; IPI with CDKE;1 PMID:23229550; IPI with SR1 PMID:25058458; IPI with IPK2BETA PMID:29216370; 1 more
- KIN11: enables, IPI with ATAF1; IPI with ADK2 PMID:24498147; IPI with SR1 PMID:25058458; IPI with IPK2BETA PMID:29216370; 1 more
- KRP6 (KIP-related protein 6): enables, IPI with CYCD3;1 PMID:23617622; IPI with KIN10 PMID:23617622
- MEKK1: enables, IPI with WRKY53 PMID:17587183
- MYC2 (Basic helix-loop-helix (bHLH) DNA-binding family protein): enables, IPI with KIN10 PMID:24890857
- NUC (C2H2-like zinc finger protein): enables, IPI with KIN11 PMID:25929516; IPI with KIN10 PMID:25929516
- PP2CA (protein phosphatase 2CA): enables, IPI with KIN10 PMID:24179127
- PTI1-4: enables, IPI with AT2G41970 (occurs in cytoplasm) PMID:35388459; IPI with AT3G17410 (occurs in cytoplasm) PMID:35388459; IEA
- PTL (Duplicated homeodomain-like superfamily protein): enables, IPI with KIN10 PMID:25697797
- PTP1 (protein tyrosine phosphatase 1): enables, IPI with KIN10 PMID:27029354; IPI with MPK6 PMID:27029354
- RABA4B (RAB GTPase homolog A4B): enables, IPI with PI-4KBETA1 PMID:16567499
- RABA4D (RAB GTPase homolog A4D): enables, IPI with PI-4KBETA1 PMID:19208902
- RAPTOR1 (Regulatory-associated protein of TOR 1): enables, IPI with KIN10 PMID:27545962
- SCE1 (sumo conjugation enzyme 1): enables, IPI with KIN10 PMID:20855607; IPI with KIN10 PMID:26662259
- SNF4 (sucrose nonfermenting-like protein): enables, IPI with KIN10 PMID:21235649
- SR1: enables, IPI with KIN11 PMID:25058458; IPI with KIN10 PMID:25058458
- TAP46 (2A phosphatase associated protein of 46 kD): enables, IPI with PK1 PMID:25399018; IPI with S6K2 PMID:25399018
- TMT1 (tonoplast monosaccharide transporter1): enables, IPI with VIK (occurs in plant-type vacuole membrane) PMID:21838775
- WRI1 (Integrase-type DNA-binding superfamily protein): enables, IPI with KIN11 PMID:28314829; IPI with KIN10 PMID:28314829

Genes annotated directly: enables, IEA (9):
- AT1G48220
- AT2G30730
- AT2G30740
- CBL10 (calcineurin B-like protein 10)
- CBL5 (calcineurin B-like protein 5)
- CBL6 (calcineurin B-like protein 6)
- CBL7 (calcineurin B-like protein 7)
- CBL8 (calcineurin B-like protein 8)
- SOS3 (Calcium-binding EF-hand family protein)

Further genes annotated to more specific terms (75):
- AGC2-1
- AT1G69840 (SPFH/Band 7/PHB domain-containing membrane-associated protein family)
- AT5G43560 (TRAF-like superfamily protein)
- ARAC5 (RAC-like GTP binding protein 5)
- MAPKKK18
- AHP1 (histidine-containing phosphotransmitter 1)
- AHP4 (HPT phosphotransmitter 4)
- PERK8
- AHP5 (histidine-containing phosphotransfer factor 5)
- RLP23 (receptor like protein 23)
- PERK10
- ROP10 (RHO-related protein from plants 10)
- FAC1 (AMP deaminase, putative / myoadenylate deaminase)
- CYCP4;2 (CYCLIN P4;2)
- OZS1 (C4-dicarboxylate transporter/malic acid transport protein)
- MAPKKK14
- ARAC9 (RAC-like 9)
- RAC6 (RAC-like 6)
- ATAF2 (NAC (No Apical Meristem) domain transcriptional regulator superfamily protein)
- AT5G11490 (adaptin family protein)
- CYCP1;1 (cyclin p1;1)
- cycp3;1 (cyclin p3;1)
- KIPK
- AT4G30790 (autophagy-like protein)
- KAPP
- VIP1 (VIRE2-interacting protein 1)
- CDT1A (CDT1-like protein A)
- HP6 (histidine phosphotransfer protein 6)
- STOMAGEN (stomagen)
- ROP9 (RHO-related protein from plants 9)
- HK3
- MAPKKK16
- AT2G15270 (PRKR-interacting protein)
- WOL
- MAPKKK19
- AT5G66930 (meiotically up-regulated protein)
- RAC10 (RAC-like 10)
- ROP2 (RHO-related protein from plants 2)
- ROP1 (RHO-related protein from plants 1)
- Pnsl5 (cyclophilin 20-2)
- AT4G12060 (Double Clp-N motif protein)
- AT4G04402 (two-component phosphorelay mediator)
- AT3G05327 (Cyclin family protein)
- AT2G32760 (UV radiation resistance-associated protein)
- AT5G19710 (histidine containing phosphotransfer protein)
- MAPKKK17
- RACK1B_AT
- AT1G26270 (Phosphatidylinositol 3- and 4-kinase family protein)
- CYCP3;2 (cyclin p3;2)
- CYCP4;3 (cyclin p4;3)
- AT4G23110 (insulin-like growth factor binding protein)
- AHP3 (histidine-containing phosphotransmitter 3)
- ATARCA (Transducin/WD40 repeat-like superfamily protein)
- EPF2 (Putative membrane lipoprotein)
- SESA3 (seed storage albumin 3)
- AHP2
- RAC2 (RAC-like 2)
- AT4G15630 (Uncharacterized protein family (UPF0497))
- HIR1 (SPFH/Band 7/PHB domain-containing membrane-associated protein family)
- WNK5
- GER1
- CYCP4;1 (cyclin p4;1)
- ARAC1 (RAC-like 1)
- PERK13 (root hair specific 10)
- DL1 (dynamin-like protein)
- PERK9
- RACK1C_AT
- PI-4KBETA1
- RAC3 (RAC-like 3)
- AT2G36350
- MAPKKK20
- ZWI (kinesin-like calmodulin-binding protein (ZWICHEL))
- CYCP2;1 (cyclin p2;1)
- GER3 (germin 3)
- MKK6

GO term: kinase binding
Binding to a kinase, any enzyme that catalyzes the transfer of a phosphate group.
Identifier: GO:0019900
Parent terms: is a enzyme binding
Child terms with annotated genes: protein kinase binding (80); phosphatidylinositol 3-kinase catalytic subunit binding (1)
